positive regulation of membrane repolarization during ventricular cardiac muscle cell action potential
Bos taurus, Gene Ontology annotations

Any process that activates or increases the frequency, rate or extent of membrane repolarization during ventricular cardiac muscle cell action potential.

Identifier: GO:1905026
Synonyms: up regulation of membrane repolarization during ventricular cardiac muscle cell action potential; up-regulation of membrane repolarization during ventricular cardiac muscle cell action potential; upregulation of membrane repolarization during ventricular cardiac muscle cell action potential
Parent terms: is a regulation of membrane repolarization during ventricular cardiac muscle cell action potential; is a positive regulation of membrane repolarization during cardiac muscle cell action potential
Regulates: positively regulates membrane repolarization during ventricular cardiac muscle cell action potential
Aspect: biological process
Evidence codes: IEA electronic annotation

Genes annotated directly (1):
- RNF207 (ring finger protein 207): involved in, IEA
